Organism: Homo sapiens
Source: HumanCyc, ConsensusPathDB

Genes (47):
- ACO1 (aconitase 1)
- ACO2 (aconitase 2)
- ALDOA (aldolase, fructose-bisphosphate A)
- ALDOB (aldolase, fructose-bisphosphate B)
- ALDOC (aldolase, fructose-bisphosphate C)
- BPGM (bisphosphoglycerate mutase)
- CS (citrate synthase)
- DLAT (dihydrolipoamide S-acetyltransferase)
- DLD (dihydrolipoamide dehydrogenase)
- DLST (dihydrolipoamide S-succinyltransferase)
- ENO1 (enolase 1)
- ENO2 (enolase 2)
- ENO3 (enolase 3)
- FH (fumarate hydratase)
- GAPDH (glyceraldehyde-3-phosphate dehydrogenase)
- GAPDHS (glyceraldehyde-3-phosphate dehydrogenase, spermatogenic)
- GCK (glucokinase)
- GPI (glucose-6-phosphate isomerase)
- HK1 (hexokinase 1)
- HK2 (hexokinase 2)
- HK3 (hexokinase 3)
- IDH3A (isocitrate dehydrogenase (NAD(+)) 3 catalytic subunit alpha)
- IDH3B (isocitrate dehydrogenase (NAD(+)) 3 non-catalytic subunit beta)
- IDH3G (isocitrate dehydrogenase (NAD(+)) 3 non-catalytic subunit gamma)
- MDH1 (malate dehydrogenase 1)
- MDH2 (malate dehydrogenase 2)
- OGDH (oxoglutarate dehydrogenase)
- PDHA1 (pyruvate dehydrogenase E1 subunit alpha 1)
- PDHA2 (pyruvate dehydrogenase E1 subunit alpha 2)
- PDHB (pyruvate dehydrogenase E1 subunit beta)
- PFKL (phosphofructokinase, liver type)
- PFKM (phosphofructokinase, muscle)
- PFKP (phosphofructokinase, platelet)
- PGAM1 (phosphoglycerate mutase 1)
- PGAM2 (phosphoglycerate mutase 2)
- PGK1 (phosphoglycerate kinase 1)
- PGK2 (phosphoglycerate kinase 2)
- PKLR (pyruvate kinase L/R)
- PKM (pyruvate kinase M1/2)
- SDHA (succinate dehydrogenase complex flavoprotein subunit A)
- SDHB (succinate dehydrogenase complex iron sulfur subunit B)
- SDHC (succinate dehydrogenase complex subunit C)
- SDHD (succinate dehydrogenase complex subunit D)
- SUCLA2 (succinate-CoA ligase ADP-forming subunit beta)
- SUCLG1 (succinate-CoA ligase GDP/ADP-forming subunit alpha)
- SUCLG2 (succinate-CoA ligase GDP-forming subunit beta)
- TPI1 (triosephosphate isomerase 1)

Pathway: superpathway of conversion of glucose to acetyl CoA and entry into the TCA cycle
